Set: Bladder-t Cell
Species: Homo sapiens
Database: Enrichr library Tabula Sapiens
Set type: marker genes of a cell type
Resource: https://tabula-sapiens-portal.ds.czbiohub.org/

Genes (100):
HSPH1, RPL28, RPS5, RPL14, RACK1, RPS14, RPS27, MT-CO3, IL7R, RPLP2, FTH1, NACA, EEF1A1, JUND, RPLP1, RPL10A, RPL41, RPL23A, HSP90AB1, HLA-A, RPL30, RPS2, RPL27A, ZFP36L2, TPT1,
RPS28, RPS4X, TMSB10, RPL35A, HLA-B, RPS7, RPS16, RPS19, RPS3A, RPL5, RPS15, RPL3, S100A4, ANXA1, PTMA, RPL21, MT-ND1, RPL13A, RPL37A, RPS6, TMSB4X, MT-ND2, EIF1, B2M, HSPA1A,
MT-ND3, RPS8, RPL26, DNAJB1, RPS24, RPL36, HSP90AA1, RPS27A, RPL39, RPL18A, HSPA8, MT-ATP6, CXCR4, RPL29, RPS3, RPSA, RPL37, TSC22D3, MT-CO2, RPS18, RPS11, RPL9, VIM, FAU, RPS15A,
RPL32, RPL11, MT-CO1, RPL12, UBA52, H3-3B, RPL7A, RPL15, RPS29, RPL34, RPL18, RPS23, RPS21, RPL19, FTL, HSPD1, SRGN, RPL8, BTG1, RPS9, MT-CYB, RPS13, MT-ND4, RPS26, RPS20
